PD241500
Homo sapiens, Probes & Drugs

Targets (5):
- TGR: biochemical pActivity 4.3
- NPC1 (NPC intracellular cholesterol transporter 1): biochemical pActivity 5.5
- MRGPRX4 (MAS related GPR family member X4): cellular pActivity 6.0
- RAB9A (RAB9A, member RAS oncogene family): biochemical pActivity 5.7
- POLB (DNA polymerase beta): biochemical pActivity 4.1
